Cell type: Ductal cell, Fetal kidney
Species: Homo sapiens
Database: CellMarker 2.0
Cell Ontology: CL:0002079
Papers: Single-cell transcriptomics reveals gene expression dynamics of human fetal kidney development. PLoS biology 2019 (PMID 30789893)
Tissue: Fetal kidney
Condition: normal

Marker genes (3):
- TACSTD2 (tumor associated calcium signal transducer 2): experiment (PMID 30789893)
- CDH1 (cadherin 1): experiment (PMID 30789893)
- ALDH1A1 (aldehyde dehydrogenase 1 family member A1): experiment (PMID 30789893)
